Organism: Homo sapiens
Source: Harmonizome dataset InterPro Predicted Protein Domain Annotations
Set type: protein domain
Association: protein-protein domain associations by sequence similarity to domain signatures
Measurement: association by computational motif search

Genes (45):
NR1D1, NR2E3, VDR, PGR, NR2E1, NR1H3, RXRB, NR4A2, NR3C1, ESR1, RARA, ESRRG, NR2F2, RARB, NR2C2, NR4A1, NR4A3, RORA, PPARA, HNF4A, NR2C1, NR1I3, NR3C2, THRB, NR5A2,
ESRRA, NR5A1, NR1I2, RORC, ESRRB, NR6A1, PPARG, NR2F1, NR1D2, NR2F6, NR1H2, AR, RXRA, NR1H4, RXRG, THRA, PPARD, RARG, ESR2, HNF4G

Gene set: Zinc finger, nuclear hormone receptor-type
Link: https://www.ebi.ac.uk/interpro/entry/IPR001628
